Organism: Homo sapiens
Source: DSigDB
Evidence: PubChem bioassay activity

Targets (10):
- HPGD (15-hydroxyprostaglandin dehydrogenase): Potency 8.9125 uM
- AR (androgen receptor): Ratio Potency (uM) 40.6115 uM; Ratio Potency (uM) 50.9068 uM
- NR3C1 (nuclear receptor subfamily 3 group C member 1): Potency 15.4845 uM; Potency 27.5492 uM
- NR0B1 (nuclear receptor subfamily 0 group B member 1)
- NFE2L2 (NFE2 like bZIP transcription factor 2): Potency 4.609 uM; Ratio Potency (uM) 5.44827 uM; Potency 5.4483 uM; Ratio Potency (uM) 5.49749 uM
- ATAD5 (ATPase family AAA domain containing 5): Potency 20.5878 uM
- AHR (aryl hydrocarbon receptor): Potency 3.8336 uM; AhR Potency (uM) 7.40614 uM; AhR Potency (uM) 8.25094 uM; Potency 24.3365 uM
- ESR1 (estrogen receptor 1): Potency 2.4337 uM; Potency 6.859 uM
- SENP8 (SUMO peptidase family member, NEDD8 specific)
- NR1I2 (nuclear receptor subfamily 1 group I member 2): Potency 22.3872 uM; Potency 44.6684 uM

Compound: FLAVONE
